Pms1
Mus musculus, miEAA, NPInter mature

microRNAs (5):
mmu-miR-138-5p, mmu-miR-149-5p, mmu-miR-324-5p, mmu-miR-7239-3p, mmu-miR-760-3p
